Organism: Macaca mulatta
Source: Gene Ontology annotations
Aspect: biological process
Evidence codes: IEA electronic annotation

Genes annotated directly (1):
- SIX4 (SIX homeobox 4): involved in, IEA

Further genes annotated to more specific terms (52):
- FSHR (follicle stimulating hormone receptor)
- ADAM20 (ADAM metallopeptidase domain 20)
- A0A1D5QP04
- AMH (anti-Mullerian hormone)
- C18H18orf63 (chromosome 18 C18orf63 homolog)
- SRD5A1 (steroid 5 alpha-reductase 1)
- FGF9 (fibroblast growth factor 9)
- DNAAF11 (dynein axonemal assembly factor 11)
- COL9A3 (collagen type IX alpha 3 chain)
- LOC711440 (aldo-keto reductase family 1 member C3)
- LOC713573 (disintegrin and metalloproteinase domain-containing protein 21-like)
- WNT5A (Wnt family member 5A)
- ADGRG1 (adhesion G protein-coupled receptor G1)
- LOC709999 (disintegrin and metalloproteinase domain-containing protein 1a-like)
- NKX3-1 (NK3 homeobox 1)
- SOX9 (SRY-box transcription factor 9)
- SRD5A2 (steroid 5 alpha-reductase 2)
- LRP2 (LDL receptor related protein 2)
- WNT4 (Wnt family member 4)
- NR5A1 (nuclear receptor subfamily 5 group A member 1)
- KITLG (KIT ligand)
- LHFPL2 (LHFPL tetraspan subfamily member 2)
- GATA1 (GATA binding protein 1)
- GJA1 (gap junction protein alpha 1)
- NR0B1 (nuclear receptor subfamily 0 group B member 1)
- ACE (angiotensin I converting enzyme)
- ADAM29 (ADAM metallopeptidase domain 29)
- ING2 (inhibitor of growth family member 2)
- ADAM2 (ADAM metallopeptidase domain 2)
- ZFP42 (ZFP42 zinc finger protein)
- TFAP2C (transcription factor AP-2 gamma)
- ADAM21 (ADAM metallopeptidase domain 21)
- WT1 (WT1 transcription factor)
- TEX19 (testis expressed 19)
- KIT (KIT proto-oncogene, receptor tyrosine kinase)
- ADAM30 (ADAM metallopeptidase domain 30)
- RARA (retinoic acid receptor alpha)
- A0A5F7ZIX6
- LOC114679594 (disintegrin and metalloproteinase domain-containing protein 20-like)
- AR (androgen receptor)
- WNT2B (Wnt family member 2B)
- INHBA (inhibin subunit beta A)
- LHCGR (luteinizing hormone/choriogonadotropin receptor)
- TGFB2 (transforming growth factor beta 2)
- TBX3 (T-box transcription factor 3)
- GATA3 (GATA binding protein 3)
- ADAM1 (a disintegrin and metalloproteinase domain 1)
- GATA4 (GATA binding protein 4)
- GATA6 (GATA binding protein 6)
- LOC713632 (disintegrin and metalloproteinase domain-containing protein 20-like)
- ADAM18 (ADAM metallopeptidase domain 18)
- REN (renin)

GO term: male sex differentiation
The establishment of the sex of a male organism by physical differentiation.
Identifier: GO:0046661
Parent terms: is a sex differentiation; part of multicellular organism development
Child terms with annotated genes: Mullerian duct regression (1); male genitalia development (1); development of primary male sexual characteristics (52)
